# KKU100

Organism: Homo sapiens
Source: Harmonizome dataset DepMap CRISPR Gene Dependency
Set type: cell line
Association: gene-cell line associations by sensitivity of cell line to gene knockdown
Measurement: relative cell proliferation

Extrahepatic Cholangiocarcinoma cell line (Cancer Dependency Map)

Genes (1116):
GPM6B, SIM2, GYG2, GPR31, DGAT2L6, HADHB, LZTS3, PAFAH1B2, CSTF2T, NHS, AKAP13, RNF130, ZBTB21, LOXL2, TNFRSF14, BIK, KIAA0319, MARK3, PRRG3, CATSPER2, PLPPR2, TRMU, ETV5, MYO1C, TMEM160,
AICDA, C20orf202, ITFG2, EFNA1, RBBP8NL, MOB3C, DUSP1, BNC2, HSPA12B, PIR, TCEANC, BMP6, DCXR, FRMPD4, ARHGDIA, ZSWIM1, NR4A2, ZNF497, FRMD1, SYT8, CD27, NYX, PPP1R3D, B9D2, SPANXB1,
BTNL3, TMED3, FUT6, CLTB, WDR13, LRRC47, RNF5, MMAB, TSPO, COL23A1, PIANP, ERN2, ISG15, PPEF1, GRAMD1B, TMEM86A, ING2, AZIN2, GOLIM4, MEGF6, ZNF836, FOXC1, IL4I1, CTPS2, FUZ,
RAPH1, CEP112, NPM2, BFAR, CANX, TMEM39A, HES6, CCL3L3, FNDC1, ID1, PIMREG, MORN3, CYP4A11, SLC5A7, HES2, CITED1, LZTS1, PLA2G6, SERHL2, CHRD, GRTP1, NSD1, TXLNG, IGSF21, CUZD1,
PLXNA3, GDE1, MC1R, CCR6, IGFBP6, BEND3, ZNF324B, PIGX, LRRC23, DPRX, SLC17A4, CREBRF, GON7, TMEM18, DDB2, NCOA3, PGAP2, ADAMTS14, PLEKHF2, SKI, GTSF1, PAK3, PMM1, PDZD8, UCHL3,
TSNAXIP1, HRH2, IFT140, KRTAP1-4, RABAC1, OXLD1, CLSTN3, EMD, FAM135A, WDFY3, PRXL2C, FRG1, PHF21B, TMEM81, SPANXN1, TCF19, NARF, TPSAB1, PCDHB5, SELENON, IRF1, LRP10, GOLGA4, TIMM17B, SOHLH1,
HMCES, DIAPH1, FBXW12, TMEM14C, NRGN, NKX2-5, CRTC3, PLEKHG2, LIPH, TAGLN, HOMEZ, TNKS, ABHD1, USP11, TRIOBP, ATP9A, EFNA5, L1CAM, ACOT4, SIMC1, SEPTIN12, PCDHB2, TTL, MACROH2A1, CLDN14,
KIAA1191, PNPLA5, ODAD1, DYNLT2, TESMIN, VPS26B, DYNLT3, ZMYM4, KLF10, THUMPD3, HEATR4, GABRP, PLEKHG3, ISOC2, FGF6, NLRP13, CBLC, RBM38, DLGAP3, DEFB132, AGXT, AUNIP, TMEM53, LGR5, FEM1C,
CKM, MAGEA6, SCNN1D, PKD2L1, DENND10, UBTD1, FAIM2, KLK10, GDPD5, ZNF253, CACNA1D, IER5L, TMPRSS13, TRPV1, SULT2B1, BSND, MTX1, DGKD, C4orf46, PEBP4, C2orf42, TNRC6C, ZBTB45, NSG2, CAMSAP1,
RAPGEF6, CISH, CTDSP1, TBC1D21, GPR142, WDR27, SH3GLB2, EPS8L1, MAF, PDP2, SH3TC1, MRNIP, PPID, SLC27A5, SELENOS, ZNF696, ZNF787, SLC25A37, GJB4, CMPK2, LIPG, SH3BP4, SPIRE2, CERK, RASGEF1C,
DNAJB1, CHP1, DIABLO, SEC14L6, LAPTM4B, HSPB9, RBBP7, BNC1, CTDSPL2, MPP1, PRRC2C, SLC7A3, REC114, CLN6, DVL1, GJA4, NUDT3, JPT1, HSPA1L, VSIG10L, TGFB3, ZDHHC11, ZC3H12C, TEX36, LHX9,
DPPA5, EMP3, TRMT1, RHCE, NPC2, MAGEA11, TMEM240, TPM1, CNBP, STK35, NLRP7, TMEM87A, OR4C12, ZNF185, MADCAM1, DIP2C, RASA4B, GP6, UQCC4, CD44, KIAA0586, TRAPPC12, TNRC18, GJB5, SYNE4,
USF1, NIPSNAP1, C1orf74, GBGT1, TUBA4A, CCDC85B, SPEF1, THUMPD1, SYN1, CEP78, TP73, SETX, SLC6A9, TMEM64, RP2, USF2, SSH3, KRT26, PCDHB3, GARIN6, ZNF155, CLDN7, ZNF251, TRPM4, HERC6,
PUS3, SCML1, ACAN, CELF5, ZBTB8B, SLC39A14, HNRNPA0, TGIF1, UBE2E3, ARHGAP1, GEM, HYI, CDH24, NAGA, CHST13, ELF4, OAS2, TULP2, NUB1, AHRR, SCML2, CYP2A13, STK3, PIGB, LEFTY1,
H2BW2, KCNA5, KREMEN2, DFFA, CIMAP1C, H3C2, CDH9, SLC26A8, CSF2, SMG9, PRX, P4HB, MRFAP1L1, FKRP, PRPSAP1, NFIL3, MSX2, EMX1, PBK, SIGLEC10, EPN3, CA2, ADGRF5, ICMT, RHBDL1,
C19orf73, GALM, SOX15, CCDC62, C19orf67, TPPP, EDA, FAM8A1, TSPAN13, PPP4R3A, RAB40B, FETUB, TNNI3, TMPO, LRRC74A, PIGV, ZNF579, DRC10, TRIP11, ARHGEF1, PROZ, TREX2, DPEP3, GGACT, PRM2,
BCL9L, EEF1AKMT4, CD320, SLC16A3, VAPB, JMJD7, HLA-A, BRCC3, AGRN, FBXO36, ARRDC1, RNF224, RNF7, LRTM2, RAD54L2, ZNF581, CATSPERG, CFAP57, PNPLA2, IFNA4, OLFM4, QPCTL, CAMSAP2, ZC3HAV1, PIDD1,
HPDL, ZNF587, TPM4, MRGPRX3, OGFOD3, TRPC5, RGMA, AP1G1, NUDT5, FBXL16, DNAAF2, ENOSF1, ZNF638, ZNF343, CXorf58, IL27, MYD88, CYP46A1, CCDC25, TMEM35B, GPR68, SIRAL1, WDR76, BCAS4, AFDN,
SSX5, ANKRD33B, DHX58, ABCB8, PUS7, DAO, SLC8A2, HLA-C, CIDEB, SLC38A12, CCDC71, TFDP2, USP17L13, OR6S1, MRAP, BRD1, MPZL1, SGPL1, SLC18A2, DHRS4, PLG, SLC25A42, GPR15, PIGM, CCNL2,
PHF14, METTL21C, C16orf95, TRNP1, TRIM26, ZNF684, SDC4, SLC1A5, RBFOX2, BCKDHA, IL9R, CLEC4G, DMRTC2, PINLYP, ZNF232, PGM5, F11, NID1, ESRP2, SLC9A5, NPBWR2, SLC1A7, GPR132, ZBED4, RAB13,
SAT1, GPR143, GABRE, CAMK1, SPINT1, ZNF346, ANKRD7, UIMC1, SLMAP, MYCBP, TMEM52, HPS1, MYBPC2, BBS7, TAPT1, CATSPERD, KBTBD7, ABLIM3, TECPR2, CAPN13, MZF1, KLK11, RXFP1, MCM9, HRH1,
UBE2V2, TM2D3, CETN2, DNAJC12, NFE2L2, ZNF174, RSPH6A, DPPA2, SCNN1B, PGCKA1, C11orf86, ZNF75A, PYGL, EGLN1, ZNF500, HNRNPR, PATL1, MOSMO, ANAPC7, EEF1AKMT2, PCSK5, ZNF839, NUDT15, ZDHHC18, RAP2B,
EID1, GLI4, ANKH, NSMAF, PMS2, MACIR, ANKDD1A, UBFD1, TUBB2B, SLC19A3, CAND2, UBQLN1, STBD1, P2RX4, CLEC4E, CIROZ, SYCE2, LMAN1L, ZNF311, RNF212, MFSD1, BOD1, DDR2, MAD1L1, ARPP19,
STUB1, CARD14, NIPAL2, PPTC7, TAGAP, SS18L1, SYNE3, KCNK1, CELF1, RCE1, DSCAML1, WDR93, ABHD13, GFPT2, ZBTB42, ZIC3, RNF11, CD68, CRELD2, GALNT14, LANCL1, TCFL5, OR13A1, CPN2, PIGS,
SRXN1, EPC1, TMEM176A, DUSP22, ACTRT1, POLQ, GNG10, CSHL1, AIF1L, SEPTIN2, OR2D2, PIAS4, ZNF284, HOXB9, BCAR3, SARAF, RPS6KA2, ZBTB9, SSH1, ITGA11, MPND, KLK4, CAST, DTX2, OR4D2,
SLC22A2, ESR2, TEPSIN, SLC26A7, PSD, NANOS1, NLRP2, SBSN, RFX5, RELL2, DYNLT2B, TVP23A, RUFY1, SETDB2, RSAD2, MPPED1, MEMO1, LANCL3, TM9SF4, PDE8A, SEC23IP, ACSM3, R3HDM4, SLC22A23, TMUB1,
CTSH, PPP2R1B, OGG1, ACADS, C8orf33, ZNF483, ADPRS, IDI2, PRMT2IP, CD83, SVOPL, LRRC43, CCNT1, FOXRED2, C17orf107, LASP1, IGFBP5, KIF2A, NSUN2, DSC1, VIPR1, MID2, OR2G3, NLGN3, RIN1,
PIK3IP1, FBN1, DLG5, RABGAP1L, SCN3B, TOMM5, CST2, PHPT1, WNT3A, MAGEC3, COX6B2, TBL1X, CACNB2, FYRD1, SLC2A9, LENG9, WBP4, EID2B, PNKD, PHYKPL, KLK8, SPACA3, GPAA1, SLC25A10, SCN4B,
ZMYM6, ERMARD, PLEKHF1, SPOCK1, SELENOI, DEF8, RAB2B, LINGO3, C3AR1, SLC2A6, SSPN, KRT38, ACTMAP, SUCLG1, PRAP1, CLEC4D, ABCA8, TMEM127, PEX11A, LRRC73, TMEM143, CRISPLD2, LGALS3BP, AKT3, IFT80,
GPR35, RNF41, LMF2, ZNF792, SPAG7, VPS8, BAG5, CCND3, PTMS, NUDT8, APOC1, IFI27, PHYHIP, OR4D5, RAB29, PMAIP1, FLOT1, PRRG2, PRSS37, SMIM22, SYNDIG1L, LCE3A, MUC20, MPV17L, ZNF750,
FAM228A, RPUSD2, DNAH2, CLEC18B, GIPR, ADM2, KLHDC4, INF2, MAP3K3, RETNLB, VCPKMT, CNKSR2, BDKRB1, CUEDC2, BCHE, GPATCH11, PAX2, KRT85, AGBL5, TRIM61, WDR5B, TCF7L1, FOXK1, PXMP2, MZB1,
AMHR2, AHI1, FGF13, DCDC2B, SLC39A1, TENM3, MEGF11, PTPRU, GLB1L3, ZNF460, SLC25A15, CIAO2A, GJC2, CXCL1, TRIM13, RILPL1, TUSC2, DPM2, CSMD2, SPATA24, SPTAN1, WRAP53, TMEM39B, RBM34, RANBP17,
ALG5, PLEKHN1, DAXX, VILL, TCF25, LCA5L, TTC3, KLRB1, PCDHAC2, ZNF324, TTLL12, ZBTB14, THEMIS2, H4C3, GXYLT2, PPM1G, OR6C6, KIF20B, DCANP1, SLC46A3, CST3, TSHR, NUDT13, CCDC24, MORC2,
OTOS, PRRC1, ADNP, PHC1, TSPAN4, FN3KRP, SEC24D, FAM135B, LRP5, TWF1, SCAPER, SAMD11, TOM1L1, MRGPRX1, SEPTIN8, UBA7, NINJ2, ALDH9A1, WSB2, HOMER2, PRDM16, STAC, EIF4E3, PEF1, CDKN2D,
WDR45, RGN, SNX12, ADAMTS4, AKIRIN1, HES7, SRI, PLAC8L1, MLF1, ACOT6, CRTAP, GPC1, POLH, ASB11, QKI, TMBIM1, CDH26, PLIN2, MFSD11, GOLGA6B, POLD4, CHLSN, PEX10, ZNF778, ARL11,
OLFML2B, GSTA2, MMP17, UVSSA, UCHL1, GSTP1, PROCA1, TSSK4, SLC37A2, STING1, TMEM230, FGD5, RALGPS1, PDGFA, PLEC, SLC1A4, RFXANK, TRIT1, ACAP1, CD22, LYPD4, ASB8, TM2D2, PARL, NUDT14,
OR2V1, OR10G9, SYT7, CTSC, CUL9, B3GNT1, DESI1, MKRN1, PHACTR3, GGH, NAALADL1, DBF4B, ZSWIM7, BFSP1, APOA4, IRS1, DNMBP, EML2, OR10G8, SIGLEC11, PEX11B, ANP32A, EED, NRM, APTX,
OR5K3, CRYGA, BNIP3, ANKRD13A, KRTAP4-3, CIMIP6, MPEG1, ZNRF2, PPIH, MIEF2, TRMT61B, TLCD5, JMJD4, MAPK12, ADAM33, ENOX1, SLC33A1, CLNK, EPC2, DEDD, NSMF, OR2J3, SOS2, OPRM1, PIGL,
ARL5C, CATSPER1, ARC, MAML3, SOX9, H4C4, OR10A3, RHBDL2, RAB42, MASP1, C1orf94, SPIC, SNX25, MAF1, MT1X, SLC7A8, KIF2C, TNFRSF9, SFR1, H1-2, GPR32, KIFBP, DPM1, CRTAC1, MAP2K1,
LIMD2, OR5P3, NFKBIA, PUM2, OGFR, ZFYVE28, CYTH2, MIGA2, H2AC7, ZNF80, HIF1AN, POU2F1, TDG, POFUT1, RGSL1, PLVAP, LIN7C, DTX3, BTBD1, RNF121, LCN6, SPNS1, SRPX2, CPEB1, CAMK2A,
RHBDF1, PCOLCE2, HLA-E, FOLH1, SLC38A2, FAM120A, MAPK11, LRFN4, THOP1, TXNDC5, BORCS5, PSMF1, LAIR2, ZMYND8, MIB2, SFTPC, NUDCD2, YPEL3, C1QTNF5, SHARPIN, TBC1D22A, SMARCD3, NUDT22, OR52B6, MPP3,
PRRC2A, RXRG, ATXN7L3, ANXA8L1, HLA-B, FAM53C, GNG2, TIPARP, AK8, KIF25, MARCHF4, GINM1, ARMC6, FYN, SAFB, SLC9B2, PLCD4, LRRC75A, RIMKLA, COL7A1, NPFFR1, RXFP4, KRT81, C2CD4C, TRAF4,
H3C4, RETSAT, CEP170B, NUAK1, KCTD13, PSG8, SLC39A5, KMO, CDHR1, GRIK5, PMVK, TNFRSF17, CORO1B, RLN3, SSR1, IQCK, METTL6, TMIGD2, BSDC1, MED23, SORBS3, CXCL8, CNTN2, SAMD3, IQSEC3,
GALNT16, TPRX1, ODF4, CNIH4, PCDHB7, IDH2, CRYGC, PLSCR1, SETD5, PRR35, RNF207, ARHGEF16, NAB1, KCNA7, HEY1, OR2C3, AGO3, ANKRD22, TRIM41, PCGF3, GAS2L2, SDF4, ELMO2, SUCO, ANKHD1,
OR2T27, GIMAP4, HID1, GDI1, ARHGAP25, OR4N2, MYG1, EVL, DPM3, NIT1, ASB7, TRPM2, OR6C2, PDIA4, DUSP4, SAMD4B

Link: https://depmap.org/portal/cell_line/ACH-001536
